BIOCARTA_RECK_PATHWAY
Mus musculus, MSigDB 2026.2.Mm, BioCarta pathways

Inhibition of Matrix Metalloproteinases

Members (9):
- Hras (Hras proto-oncogene, GTPase)
- Mmp14 (matrix metallopeptidase 14 (membrane-inserted))
- Mmp2 (matrix metallopeptidase 2)
- Mmp9 (matrix metallopeptidase 9)
- Reck (reversion-inducing-cysteine-rich protein with kazal motifs)
- Timp1 (tissue inhibitor of metalloproteinase 1)
- Timp2 (tissue inhibitor of metalloproteinase 2)
- Timp3 (tissue inhibitor of metalloproteinase 3)
- Timp4 (tissue inhibitor of metalloproteinase 4)
